speech disorder
Mus musculus, Alliance of Genome Resources disease annotations

A communication disorder that involves difficulty with the act of speech production.

Identifier: DOID:92
Synonyms: aprosodia; Aprosodic Speech; cluttering; dysglossia; dyslalia; rhinolalia
Parent terms: is a communication disorder
Child terms with annotated genes: AGAT deficiency (1); neurodevelopmental disorder with microcephaly, absent speech, and hypotonia (1); neurodevelopmental disorder with hypotonia, stereotypic hand movements, and impaired language (1); neurodevelopmental disorder with speech impairment and dysmorphic facies (2); Popov-Chang syndrome (1); neurodevelopmental disorder with growth impairment, quadriparesis, and poor or absent speech (1); progressive ataxia absent speech neurodevelopmental disorder with poor growth and dysmorphic facies (1); Vissers-Bodmer syndrome (1); speech-language disorder-1 (1); articulation disorder (5); mutism (1)
Evidence codes: IEA electronic annotation

Associated genes (6):
- Gnai1 (G protein subunit alpha i1): implicated via orthology, IEA based on GNAI1 (Hsa)
- Madd (MAP-kinase activating death domain): implicated via orthology, IEA based on MADD (Hsa)
- Ntng2 (netrin G2): implicated via orthology, IEA based on NTNG2 (Hsa)
- Thumpd1 (THUMP domain containing 1): implicated via orthology, IEA based on THUMPD1 (Hsa)
- Tnrc6b (trinucleotide repeat containing 6b): implicated via orthology, IEA based on TNRC6B (Hsa)
- Zfp142 (zinc finger protein 142): implicated via orthology, IEA based on ZNF142 (Hsa)

Further genes annotated to more specific terms (14):
Ap4e1, Cnot1, Cntnap2, F5, Flvcr1, Foxp2, Gatm, Inpp4a, Mef2c, Polg, Sel1l, Setd1a, Setd1b, Ywhaz
